Organism: Homo sapiens
Source: Harmonizome dataset PID Pathways
Set type: pathway
Association: protein-pathway associations from curated pathways
Measurement: association by literature curation

Genes (35):
APAF1, BAG4, BCL2, BID, BIRC3, CASP2, CASP3, CASP6, CASP7, CASP8, CASP9, CD247, CFLAR, CHUK, CRADD, CYCS, DAXX, DFFA, DFFB, FADD, FAS, FASLG, MAP2K7, MAP3K14, MAP3K5,
MAPK8, NFKB1, NFKBIA, RELA, RIPK1, TNF, TNFRSF1A, TRADD, TRAF1, TRAF2

Set: HIV-1 Nef: Negative effector of Fas and TNF-alpha
Link: http://public.ndexbio.org/#/network/41a75463-6193-11e5-8ac5-06603eb7f303
